Organism: Homo sapiens
Source: miEAA, miRBase Seed family mature

microRNAs (1):
hsa-miR-3184-3p

microRNA set: AAGUCUC
